Organism: Schizosaccharomyces pombe
Source: Gene Ontology annotations
Aspect: cellular component
Evidence codes: IBA biological aspect of ancestor; IDA direct assay; IEA electronic annotation; IPI physical interaction; ISS sequence or structural similarity

Genes annotated directly (8):
- caf1: part of, IDA PMID:26804377; IPI PMID:27851962; IBA
- not3: part of, IDA PMID:26804377; IPI PMID:27851962; IEA; IBA
- not2: part of, IDA PMID:26804377; IPI PMID:27851962; IEA; IBA
- ccr4: part of, IDA PMID:26804377; IPI PMID:27851962
- not1: part of, IDA PMID:26804377; IPI PMID:27851962; IEA; IBA
- rcd1: part of, IDA PMID:26804377; IPI PMID:27851962; IBA
- mot2: part of, IDA PMID:26804377; IPI PMID:27851962; IEA
- not11 (protein Not11): part of, ISS

GO term: CCR4-NOT core complex
The core of the CCR4-NOT complex. In Saccharomyces the CCR4-NOT core complex comprises Ccr4p, Caf1p, Caf40p, Caf130p, Not1p, Not2p, Not3p, Not4p, and Not5p.
Identifier: GO:0030015
Parent terms: is a intracellular protein-containing complex; part of CCR4-NOT complex
